Organism: Mus musculus
Source: Mouse Genome Informatics, Mammalian Phenotype annotations of single-gene genotypes

Genes whose perturbation gives this phenotype (3):
- Dmrta1 (doublesex and mab-3 related transcription factor like family A1): Dmrta1<tm1.1Zark>/Dmrta1<tm1.1Zark> PMID:16982677
- Trpc2 (transient receptor potential cation channel, subfamily C, member 2): Trpc2<tm1Rax>/Trpc2<tm1Rax> PMID:11972034; Trpc2<tm1Dlc>/Trpc2<tm1Dlc> PMID:11823606
- Tph2 (tryptophan hydroxylase 2): Tph2<tm1.1Zfc>/Tph2<tm1.1Zfc> PMID:21441904

Phenotype: abnormal mating preference
any change from the common preference of an initiating organism to initiate sexual contact with a receptive partner; in rodents, this usually refers to males that attempts to initiate sexual behavior with males and females indiscriminately
Identifier: MP:0001375
Parent terms: is a abnormal sexual interaction
